Organism: Sus scrofa
Source: Gene Ontology annotations
Aspect: cellular component
Evidence codes: IEA electronic annotation

Genes annotated directly (1):
- KDSR (3-ketodihydrosphingosine reductase): part of, IEA

GO term: BCL-2 complex
A homodimeric protein complex consisting of BCL-2, a member of the Bcl-2 family of anti- and proapoptotic regulators.
Identifier: GO:0097148
Parent terms: is a Bcl-2 family protein complex
